Disease: cerebellar ataxia, impaired intellectual development, and dysequilibrium syndrome
Species: Mus musculus
Database: Alliance of Genome Resources disease annotations
Description: A syndrome characterized by congenital onset of nonprogressive cerebellar ataxia, disturbed equilibrium, and mental retardation, associated with cerebellar hypoplasia.
Identifier: DOID:0050997
Synonyms: autosomal recessive cerebellar ataxia with mental retardation; autosomal recessive cerebellar hypoplasia with cerebral gyral simplification; CAMRQ; CAMRQ syndrome; cerebellar ataxia and mental retardation with or without quadrupedal locomotion; cerebellar ataxia, mental retardation, and disequilibrium syndrome
Parent terms: is a autosomal recessive cerebellar ataxia; is a intellectual disability; is a syndrome
Child terms with annotated genes: cerebellar ataxia, impaired intellectual development, and dysequilibrium syndrome 1 (1); cerebellar ataxia, impaired intellectual development, and dysequilibrium syndrome 2 (1); autosomal recessive spinocerebellar ataxia 34 (1); cerebellar ataxia, impaired intellectual development, and dysequilibrium syndrome 4 (1)
Evidence codes: IEA electronic annotation; TAS traceable author statement

Associated genes (10):
- Atp8a2 (ATPase, aminophospholipid transporter-like, class I, type 8A, member 2): implicated, TAS (Atp8a2<wl-3J>) PMID:25917818; TAS (Atp8a2<wl-vmd>) PMID:25917818; TAS (Atp8a2<wl>) PMID:25917818
- Ca8 (carbonic anhydrase 8): implicated via orthology, IEA based on ca8 (Dre)
- Tubb1 (tubulin, beta 1 class VI): implicated via orthology, IEA based on TUB2 (Sce)
- Tubb2a (tubulin, beta 2A class IIA): implicated via orthology, IEA based on TUB2 (Sce)
- Tubb2b (tubulin, beta 2B class IIB): implicated via orthology, IEA based on TUB2 (Sce)
- Tubb3 (tubulin, beta 3 class III): implicated via orthology, IEA based on TUB2 (Sce)
- Tubb4a (tubulin, beta 4A class IVA): implicated via orthology, IEA based on TUB2 (Sce)
- Tubb4b (tubulin, beta 4B class IVB): implicated via orthology, IEA based on TUB2 (Sce)
- Tubb5 (tubulin, beta 5 class I): implicated via orthology, IEA based on TUB2 (Sce)
- Tubb6 (tubulin, beta 6 class V): implicated via orthology, IEA based on TUB2 (Sce)

Further genes annotated to more specific terms (2):
Vldlr, Wdr81
